Gene set: Spirurida Infections
Species: Homo sapiens
Database: Enrichr library Rare Diseases AutoRIF Gene Lists
Set type: genes associated with a disease
Resource: https://amp.pharm.mssm.edu/geneshot/

Genes (130):
- CCL13 (C-C motif chemokine ligand 13)
- STH (saitohin)
- TLR1 (toll like receptor 1)
- RHO (rhodopsin)
- CD28 (CD28 molecule)
- LBP (lipopolysaccharide binding protein)
- FGG (fibrinogen gamma chain)
- PTS (6-pyruvoyltetrahydropterin synthase)
- MAK (male germ cell associated kinase)
- ASL (argininosuccinate lyase)
- MPL (MPL proto-oncogene, thrombopoietin receptor)
- CRP (C-reactive protein)
- ACE (angiotensin I converting enzyme)
- SPX (spexin hormone)
- STAR (steroidogenic acute regulatory protein)
- PIP (prolactin induced protein)
- GAN (gigaxonin)
- HP (haptoglobin)
- RPE (ribulose-5-phosphate-3-epimerase)
- CXCR4 (C-X-C motif chemokine receptor 4)
- CD80 (CD80 molecule)
- F2 (coagulation factor II, thrombin)
- MPI (mannose phosphate isomerase)
- MPG (N-methylpurine DNA glycosylase)
- CAD (carbamoyl-phosphate synthetase 2, aspartate transcarbamylase, and dihydroorotase)
- CCL22 (C-C motif chemokine ligand 22)
- CCR3 (C-C motif chemokine receptor 3)
- APOD (apolipoprotein D)
- MARCO (macrophage receptor with collagenous structure)
- CCL3 (C-C motif chemokine ligand 3)
- MAL (mal, T cell differentiation protein (MAL blood group))
- CCL11 (C-C motif chemokine ligand 11)
- TGFB1 (transforming growth factor beta 1)
- F3 (coagulation factor III, tissue factor)
- ARG1 (arginase 1)
- CD69 (CD69 molecule)
- IL17C (interleukin 17C)
- MFF (mitochondrial fission factor)
- CCL5 (C-C motif chemokine ligand 5)
- RAN (RAN, member RAS oncogene family)
- EPX (eosinophil peroxidase)
- APP (amyloid beta precursor protein)
- TLR2 (toll like receptor 2)
- ANG (angiogenin)
- IL13 (interleukin 13)
- DDT (D-dopachrome tautomerase)
- C2 (complement C2)
- CD40 (CD40 molecule)
- HPD (4-hydroxyphenylpyruvate dioxygenase)
- COIL (coilin)
- BID (BH3 interacting domain death agonist)
- CAST (calpastatin)
- AGA (aspartylglucosaminidase)
- TERT (telomerase reverse transcriptase)
- FLT4 (fms related receptor tyrosine kinase 4)
- TNF (tumor necrosis factor)
- BTK (Bruton tyrosine kinase)
- TLR4 (toll like receptor 4)
- APC (APC regulator of Wnt signaling pathway)
- TLR9 (toll like receptor 9)
- IL5 (interleukin 5)
- ICAM1 (intercellular adhesion molecule 1)
- PIR (pirin)
- CXCL1 (C-X-C motif chemokine ligand 1)
- HLA-DQB1 (major histocompatibility complex, class II, DQ beta 1)
- HLA-DQA1 (major histocompatibility complex, class II, DQ alpha 1)
- CIC (capicua transcriptional repressor)
- CD14 (CD14 molecule)
- ITCH (itchy E3 ubiquitin protein ligase)
- KIT (KIT proto-oncogene, receptor tyrosine kinase)
- ABO (ABO, alpha 1-3-N-acetylgalactosaminyltransferase and alpha 1-3-galactosyltransferase)
- CD2 (CD2 molecule)
- CCL17 (C-C motif chemokine ligand 17)
- CHAD (chondroadherin)
- BORA (BORA aurora kinase A activator)
- DHFR (dihydrofolate reductase)
- MIF (macrophage migration inhibitory factor)
- CD86 (CD86 molecule)
- NEB (nebulin)
- POLE (DNA polymerase epsilon, catalytic subunit)
- CTLA4 (cytotoxic T-lymphocyte associated protein 4)
- FST (follistatin)
- HIRA (histone cell cycle regulator)
- IL10 (interleukin 10)
- GLA (galactosidase alpha)
- CA2 (carbonic anhydrase 2)
- TLE5 (TLE family member 5, transcriptional modulator)
- CD4 (CD4 molecule)
- C6 (complement C6)
- NOS2 (nitric oxide synthase 2)
- PDCD1 (programmed cell death 1)
- PAM (peptidylglycine alpha-amidating monooxygenase)
- HLA-B (major histocompatibility complex, class I, B)
- GATA3 (GATA binding protein 3)
- KY (kyphoscoliosis peptidase)
- TPM3 (tropomyosin 3)
- CD19 (CD19 molecule)
- PALM (paralemmin)
- F5 (coagulation factor V)
- C3 (complement C3)
- CD274 (CD274 molecule)
- SACS (sacsin molecular chaperone)
- BAD (BCL2 associated agonist of cell death)
- ABR (ABR activator of RhoGEF and GTPase)
- MARS1 (methionyl-tRNA synthetase 1)
- ALB (albumin)
- MPO (myeloperoxidase)
- MIP (major intrinsic protein of lens fiber)
- ARC (activity regulated cytoskeleton associated protein)
- F10 (coagulation factor X)
- BCR (BCR activator of RhoGEF and GTPase)
- MYD88 (MYD88 innate immune signal transduction adaptor)
- STAT6 (signal transducer and activator of transcription 6)
- MCAM (melanoma cell adhesion molecule)
- CCL4 (C-C motif chemokine ligand 4)
- CASP3 (caspase 3)
- FOXP3 (forkhead box P3)
- EPO (erythropoietin)
- STRADA (STE20 related adaptor alpha)
- CD68 (CD68 molecule)
- MBP (myelin basic protein)
- REN (renin)
- CXCL12 (C-X-C motif chemokine ligand 12)
- NODAL (nodal growth differentiation factor)
- GAPDH (glyceraldehyde-3-phosphate dehydrogenase)
- CD27 (CD27 molecule)
- SRI (sorcin)
- APCS (amyloid P component, serum)
- RARA (retinoic acid receptor alpha)
- POR (cytochrome p450 oxidoreductase)
